Organism: Drosophila melanogaster
Source: Alliance of Genome Resources curated wild-type expression

Genes expressed here (4):
- Src42A (Src oncogene at 42A): (embryonic stage, immunohistochemistry) PMID:18305002
- pnt (pointed): (embryonic stage 11, RNA in situ) PMID:1577186; (embryonic stage 10, RNA in situ) PMID:1577186
- pk (prickle): (embryonic stage 14, RNA in situ) PMID:10485852
- side-III (sidestep III): (embryonic stage 14, RNA in situ) PMID:28829740

Structure: parasegmental furrow
Furrow of the embryo that separates each segment into anterior and posterior compartments (Larsen et al., 2008). It forms in the ventrolateral region of its segment in early stage 11 and disappears late in stage 11 (Larsen et al., 2008).
Identifier: FBbt:00000100
Synonyms: parasegment groove; PS groove
Parent terms: is a epithelial furrow; part of stage 11 embryo
